Organism: Mus musculus
Source: miEAA, MNDR mature

microRNAs (44):
- mmu-let-7a-5p
- mmu-let-7b-5p
- mmu-let-7c-5p
- mmu-let-7d-5p
- mmu-let-7e-5p
- mmu-let-7f-5p
- mmu-miR-103-3p
- mmu-miR-107-3p
- mmu-miR-124-3p
- mmu-miR-125a-5p
- mmu-miR-125b-1-3p
- mmu-miR-128-3p
- mmu-miR-129-2-3p
- mmu-miR-132-3p
- mmu-miR-138-5p
- mmu-miR-146a-5p
- mmu-miR-151-3p
- mmu-miR-186-5p
- mmu-miR-187-3p
- mmu-miR-188-5p
- mmu-miR-204-5p
- mmu-miR-210-3p
- mmu-miR-222-3p
- mmu-miR-24-3p
- mmu-miR-25-3p
- mmu-miR-26a-5p
- mmu-miR-26b-5p
- mmu-miR-27a-3p
- mmu-miR-29a-3p
- mmu-miR-30b-5p
- mmu-miR-30c-5p
- mmu-miR-30e-5p
- mmu-miR-31-5p
- mmu-miR-342-3p
- mmu-miR-342-5p
- mmu-miR-34c-5p
- mmu-miR-448-3p
- mmu-miR-449a-5p
- mmu-miR-488-5p
- mmu-miR-495-3p
- mmu-miR-539-5p
- mmu-miR-668-3p
- mmu-miR-92a-3p
- mmu-miR-98-5p

microRNA set: Brain Injury, Chronic
